microRNA set: NONHSAG042344
Species: Homo sapiens
Database: miEAA, NPInter precursor

microRNAs (4):
hsa-mir-148b, hsa-mir-411, hsa-mir-148a, hsa-mir-29c
